mannosylation
Homo sapiens, miEAA, miRPathDB GO Biological process mature

microRNAs (3):
hsa-miR-1297, hsa-miR-26a-5p, hsa-miR-4465
